Organism: Caenorhabditis elegans
Source: WormEnrichr library GO Biological Process 2018
Set type: genes annotated to a Gene Ontology biological process

Genes (13):
- ser-5 (G-protein coupled receptors family 1 profile domain-containing protein)
- fshr-1 (G-protein coupled receptors family 1 profile domain-containing protein)
- acy-3 (adenylate cyclase)
- ser-2 (G-protein coupled receptors family 1 profile domain-containing protein;Tyramine receptor Ser-2)
- pdfr-1 (Calcitonin receptor-like protein 1)
- acy-4 (adenylate cyclase)
- tyra-2 (Tyramine receptor tyra-2)
- dop-4 (Dopamine receptor 4)
- lron-14 (eLRR (extracellular Leucine-Rich Repeat) ONly)
- dop-3 (Dopamine receptor 3)
- dop-1 (Dopamine receptor 1)
- C24A8.6 (G-protein coupled receptors family 1 profile domain-containing protein)
- gsa-1 (Guanine nucleotide-binding protein G(s) subunit alpha)

Gene list: adenylate cyclase-activating G-protein coupled receptor signaling pathway (GO:0007189)
